GO term: NADP+ metabolic process
Species: Macaca mulatta
Database: Gene Ontology annotations
Description: The chemical reactions and pathways involving nicotinamide adenine dinucleotide phosphate (NADP+), a coenzyme that interconverts with its reduced form, NADPH, in many redox and biosynthetic reactions.
Identifier: GO:0006739
Synonyms: NADP (oxidized) metabolic process; NADP (oxidized) metabolism; NADP (reduced) metabolic process; NADP (reduced) metabolism; NADP metabolic process; NADP metabolism
Parent terms: is a purine nucleotide metabolic process; is a nicotinamide nucleotide metabolic process
Child terms with annotated genes: NADPH regeneration (16); NADP+ biosynthetic process (3); NADP+ catabolic process (1)
Aspect: biological process
Evidence codes: IBA biological aspect of ancestor; IEA electronic annotation

Genes annotated directly (2):
- IDH1 (isocitrate dehydrogenase (NADP(+)) 1): involved in, IBA
- IDH2 (isocitrate dehydrogenase (NADP(+)) 2): involved in, IBA

Genes annotated directly: involved in, IEA (6):
FMO2 G6PD MDH1 ME1 NOCT PC

Further genes annotated to more specific terms (18):
RPIA RPE RBKS PGD ALDH1L2 H6PD NNT PGLS TALDO1 NADK NMNAT2 PRPS2 TKT NAMPT IDNK ALDH1L1 NUDT12 SHPK
